Combined oxidative phosphorylation defect type 4
Homo sapiens, Orphanet rare diseases and associated genes

Combined oxidative phosphorylation defect type 4 is a rare mitochondrial disorder due to a defect in mitochondrial protein synthesis characterized by a neonatal onset of severe metabolic acidosis and respiratory distress, persistent lactic acidosis with episodes of metabolic crises, developmental regression, microcephaly, abnormal gaze fixation and pursuit, axial hypotonia with limb spasticity and reduced spontaneous movements. Neuroimaging studies reveal polymicrogyria, white matter abnormalities and multiple cystic brain lesions, including basal ganglia, and cerebral atrophy. Decreased activity of complex I and IV have been determined in muscle biopsy.

Identifier: ORPHA:254925
Parent terms: is a Mitochondrial disorder due to a defect in mitochondrial protein synthesis; is a Neurometabolic disease

Associated genes (1):
- TUFM (Tu translation elongation factor, mitochondrial): disease-causing germline mutation(s), PMID:17160893
